Disease: recurrent Neisseria infections due to factor D deficiency
Species: Homo sapiens
Database: GenCC gene-disease validity submissions
Identifier: MONDO:0013487

Genes (1):
- CFD (complement factor D): limited (autosomal recessive, Ambry Genetics); strong (autosomal recessive, Labcorp Genetics (formerly Invitae)) PMID:11457876 PMID:11724962; supportive (autosomal recessive, Orphanet) PMID:16527897
